ZNF414 (zinc finger protein 414)
Homo sapiens, ChEA3 tissue library, upper GI

Content: genes co-expressed with the factor in samples of this tissue

Co-expressed genes (300):
NABP1, KLLN, RP5-994D16.11, ZNF26, RP11-179A10.2, SLITRK2, SHOX, GPM6A, SLC13A5, TRIM41, FADS3, PRRG3, RIC8B, ARID3A, PCDHB1, RP11-154D6.2, LRTM1, EMX2, NR6A1, TPH1, PLEKHA3, PPARA, PRCP, PCDHGA10, BAP1,
RP11-93O17.2, AC006509.7, TTC39C, SLC3A1, SLC2A4, ZNF268, SYT14, SLC30A7, NTNG1, SENP7, ESRRB, GMFB, PPM1N, HMGN1P14, LCMT2, OSBPL6, WIPF3, SCIN, MIXL1, MYOG, CACNA1A, GTF2IP13, ME2, SULT1A1, NKX3-1,
BICC1, RDH11, SLC60A2P1, ZNF397, RP11-229P13.2, RP11-217O12.1, SPATA4, PLD5, NOG, OR9Q1, GSTM3, HTATSF1P1, TTC19, USP8, CRB1, GCNT4, EYA1, MIA2, HS3ST1, TMEM106B, PLCE1, ARHGEF26, ZNF70, RP13-93L13.2, CCNI2,
RP11-484L7.1, GRIN2A, SCYL3, RP11-617J18.1, ADAM17, APOOL, SINHCAFP3, DCD, COX7B, ANKRD1, BROX, RP11-325O24.5, TRABD2A, RPS3AP46, ZNF426, CTD-2299E8.1, CDIN1, SRGAP1, MSR1, CTD-2062F14.2, MMAB, ITGAX, RP3-455H14.1, SENP5, KLHL34,
L2HGDH, SDC3, PTEN, SLX4IP, RP11-290O12.1, BTBD7P1, HEPACAM, HS3ST3B1, SPATA17, PCNX2, GDPGP1, NPM1P40, CARD8, RP11-38O23.4, ZBTB20, SIX3, ATAD3C, UBE2W, RPSAP48, MIMS1, PARD6B, UGT2B11, CADPS, WDR43, PLA2G4C,
ZNF557, GIGYF1, RP11-24B13.2, RIT1, ZNHIT1, SOCS2, LMOD3, MACC1, USF1, IREB2, GABBR2, ZNF280B, AC000367.1, RP11-628J14.1, RIC3, RP5-928E24.4, BTN3A2, SLC25A48, PAX5, RNASEH2B, RP11-354K4.1, AVL9, SRSF6, TFDP2, GBP1P1,
OR2AH1P, ZNF83, ADH6, RP11-694O4.1, RP11-22C8.1, FOXP1, MTO1, MAFF, HMGB1P32, OR4C50P, PGBD4, ZNF7, ZSWIM1, CHST12, MLLT3, FAM124A, FAM107A, AC008810.1, AL135745.1, KCNJ3, ZNF100, CDH6, DPPA4, UBXN6, NEUROD2,
FBXO33, LMO3, RP11-93H10.1, NCALD, CPEB1, CNNM2, BMPR1B, YIPF4, B3GAT2, SRGAP2B, NAALADL2, FGF12, SCAND2P, RP11-347C12.9, MIX23, HSPA8P17, RP1-34L19.1, GTF2H5, RGS16, SLITRK4, C10orf67, CAMK2B, TNFRSF13C, EIF3LP3, RBM22P2,
ZNF302, REX1BD, LLNLF-187D8.1, FBXL18, ZNF688, FGF8, TIMM50, RNF152, PIAS2, CHMP3, DPP6, NF1P6, SSX9P, RNF6P1, MTHFD2P1, SFI1, TULP4, GVINP2, PCDHA5, RP11-480O10.2, RPL23AP26, TTC39B, EEF1A1P31, CNTLN, MARCHF6,
RNF122, XKR3, RPGRIP1, EIF3KP3, HNRNPA1P54, APOBEC3D, CNR2, AC109486.1, NLRP9P1, THUMPD1P1, NDUFS5P5, TMTC3, ZNF541, RP11-334E6.2, RP11-77P16.1, CPB1, MRPS23, PLA2R1, MGAT2P1, USP27X, UBE2D4, GJD2, LRRC69, OR52N4, IL5RA,
H4C15, CALM1P2, BZW1, PAN3, LYPD4, PDGFA, RPSAP67, IGBP1P4, SAG, RPL13AP, MAST4, DNMT3A, KLHL30, ASB8, RP11-113I24.1, EFR3B, RP1-321E8.4, BAG4, RP11-507K13.6, ELL2P3, PDK1, NMD3, RP11-415I12.1, MAEA, GPR32P1,
AC073465.1, RAD51C, CA14, AC025750.7, MSX1, DMWD, CTD-2224J9.8, GPR85, SPG7, RPS26P56, PA2G4P1, SENP2, CTD-2045M21.1, AC016772.4, CHST5, KRT18P16, CNOT6L, SLC24A2, OR4G2P, RPF2P1, MED15P7, MT-ND4L, RP11-1217F2.22, MRPS18BP2, FBXL17
